Organism: Homo sapiens
Source: singleCellBase
Tissue: Yolk sac

Markers, PMID 32499656 (1):
- CD41a

Cell type: Megakaryocytes, Yolk sac
Papers: Deciphering human macrophage development at single-cell resolution
